KPNA2 (Homo sapiens): relations recorded in curated interaction databases

KPNA2 interacts with AAR2 (BioGRID) [PMID 28515276]; ABAT (BIND) [PMID 15383276]; ACBD3 (BioGRID) [PMID 35831314]; ACE2 (BioGRID) [PMID 36057605]; ACLY (BioGRID) [PMID 22863883]; ACOT13 (BioGRID) [PMID 26344197]; ACTC1 (BioGRID) [PMID 30890647]; ACTN1 (BioGRID) [PMID 21988832]; ACTN4 (BioGRID) [PMID 21988832]; ACTR1A (BioGRID) [PMID 35831314]; ADPRH (BIND) [PMID 15383276]; ADSS2 (BIND) [PMID 15383276]; AICDA (BioGRID) [PMID 19412186, 34983926]; AIMP2 (BioGRID) [PMID 35546148]; ALAS2 (BIND) [PMID 15383276]; ALPL (BIND) [PMID 15383276]; ANKIB1 (BioGRID) [PMID 21988832]; ANKRD54 (BioGRID) [PMID 35271311]; ANKRD55 (BioGRID) [PMID 31620119]; ANLN (BioGRID) [PMID 31586073]; AP2B1 (IntAct/BioGRID) [PMID 25416956]; APOBEC1 (BioGRID/HPRD) [PMID 12881431]; APP (BioGRID) [PMID 21832049]; AR (BioGRID) [PMID 32814769]; ARHGAP22 (BioGRID) [PMID 32203420].
KPNA2 interacts with ARHGAP23 (BioGRID) [PMID 32203420]; ARHGAP36 (IntAct/BioGRID) [PMID 32203420]; ARHGAP9 (BioGRID) [PMID 32203420]; ARHGEF16 (BioGRID) [PMID 32203420]; ARHGEF39 (BioGRID) [PMID 32203420]; ARID2 (BioGRID) [PMID 33961781]; ARL4A (BioGRID/HPRD) [PMID 10980193]; ARL5A (BioGRID/HPRD) [PMID 12414990]; ARMC5 (BioGRID) [PMID 35687106]; ASH2L (BioGRID) [PMID 31076518]; ASS1 (BioGRID) [PMID 26344197]; ASXL1 (BioGRID) [PMID 36180891]; ASXL2 (BioGRID) [PMID 36180891]; ASXL3 (BioGRID) [PMID 36180891]; ATF1 (BioGRID) [PMID 25192599, 29884807]; ATXN3 (BioGRID) [PMID 31107713]; BAG1 (BioGRID) [PMID 34428256]; BAG6 (BioGRID) [PMID 29042515]; BAP1 (BioGRID) [PMID 34591877, 35446349]; BCL7B (BioGRID) [PMID 33961781]; BCL7C (IntAct/BioGRID) [PMID 24981860, 33961781]; BCOR (BioGRID) [PMID 30396568]; BIRC3 (BioGRID) [PMID 30948266]; BMI1 (BioGRID) [PMID 26468281]; BOD1L1 (BioGRID) [PMID 33961781].
KPNA2 interacts with BRCA1 (IntAct/BioGRID) [PMID 8955125, 9497340, 25184681, 26831064]; BRD1 (IntAct/BioGRID) [PMID 27142060]; BRD4 (BioGRID) [PMID 31239290]; BRD7 (BioGRID) [PMID 30940648, 33961781]; BTBD2 (BioGRID) [PMID 21988832]; CA9 (BioGRID) [PMID 23181366]; CALCOCO2 (BioGRID) [PMID 33545068]; CAND1 (BioGRID) [PMID 21145461]; CANX (BioGRID) [PMID 26344197]; CAPZB (BioGRID) [PMID 35271311]; CARM1 (BioGRID) [PMID 33961781]; CASP2 (HPRD) [PMID 12477715]; CBX1 (BioGRID) [PMID 35271311]; CBX5 (IntAct/BioGRID) [PMID 20562864, 21888893]; CCDC107 (BioGRID) [PMID 21988832]; CCDC8 (BioGRID) [PMID 24711643]; CCNF (BioGRID) [PMID 33729478, 36114006]; CD274 (BioGRID) [PMID 36376293]; CDC42 (BioGRID) [PMID 31478661]; CDC5L (IntAct/BioGRID) [PMID 20467437]; CDCA2 (IntAct/BioGRID) [PMID 28514442, 33961781]; CDK11A (IntAct/BioGRID) [PMID 23602568]; CDK2 (BioGRID) [PMID 21319273]; CDK5RAP3 (BioGRID) [PMID 21988832]; CDK9 (BioGRID) [PMID 17643375].
KPNA2 interacts with CDKN1B (BIND/IntAct) [PMID 15579463, 20551905]; CDT1 (BioGRID) [PMID 18162579]; CEP126 (IntAct) [PMID 15383276]; CFTR (IntAct/BioGRID) [PMID 26618866, 36012204]; CHD3 (BioGRID/HPRD) [PMID 15383276, 28977666]; CHD4 (BioGRID) [PMID 28977666, 35831314]; CHD8 (BioGRID) [PMID 35271311]; CHEK2 (IntAct/BioGRID/HPRD) [PMID 12909615, 23178491]; CHMP4B (BioGRID) [PMID 31586073]; CHMP4C (BioGRID) [PMID 31586073]; CHUK (HPRD) [PMID 14743216]; CIC (BioGRID) [PMID 29844126]; CIT (BioGRID) [PMID 31586073]; CLK3 (BioGRID) [PMID 23602568]; CMTR1 (BioGRID) [PMID 30320910]; CMYA5 (IntAct) [PMID 19343720]; COIL (BioGRID) [PMID 34079125]; COP1 (BioGRID) [PMID 37689310]; COPS4 (BioGRID) [PMID 22863883]; COPS5 (BioGRID) [PMID 21145461]; CORO1B (BioGRID) [PMID 21988832]; CREB3L3 (IntAct/BioGRID) [PMID 21988832]; CREBBP (BioGRID) [PMID 10801418, 16969114]; CRY1 (IntAct) [PMID 23133559]; CSE1L (IntAct/BioGRID) [PMID 9323134, 10523667, 11024021, 35831314].
KPNA2 interacts with CSNK1A1 (BioGRID/HPRD) [PMID 12062430]; CTCF (BioGRID) [PMID 14759373]; CTDSPL2 (IntAct/BioGRID) [PMID 27880917, 33961781, 35021089]; CTNNBL1 (BioGRID) [PMID 21385873]; CUL1 (BioGRID/HPRD) [PMID 14743216, 21145461, 35831314]; CUL3 (BioGRID) [PMID 21145461, 35563538]; CUL4B (BioGRID) [PMID 19801544]; CUL7 (BioGRID) [PMID 24711643]; DCPS (IntAct/BioGRID) [PMID 32296183]; DCTN1 (BioGRID) [PMID 35831314]; DCTN2 (BioGRID) [PMID 21988832, 35831314]; DCTN4 (BioGRID) [PMID 35831314]; DCTN5 (BioGRID) [PMID 35831314]; DDIT3 (BioGRID) [PMID 21988832]; DDRGK1 (BioGRID) [PMID 32807901]; DDX21 (BioGRID) [PMID 35271311]; DDX23 (BioGRID) [PMID 35831314]; DNAJA4 (BioGRID) [PMID 26344197]; DOT1L (BioGRID) [PMID 35850772]; ECT2 (BioGRID) [PMID 31586073]; EFTUD2 (BioGRID) [PMID 28515276]; EIF4ENIF1 (BioGRID) [PMID 34133714]; EML4 (BioGRID) [PMID 35831314]; EP300 (BioGRID/HPRD) [PMID 10801418]; EPB41 (BioGRID/HPRD) [PMID 10359596].
KPNA2 interacts with ESR1 (BioGRID) [PMID 33731348]; EWSR1 (BioGRID) [PMID 24999758]; EZH2 (BioGRID) [PMID 27634302]; FAM204A (BioGRID) [PMID 26472760]; FAS (BioGRID) [PMID 34917906]; FBXW11 (BioGRID/HPRD) [PMID 14743216, 25900982, 35831314]; FBXW8 (BioGRID) [PMID 37689310]; FEZ2 (BioGRID) [PMID 21988832]; FGD5 (BioGRID) [PMID 32203420]; FLII (BioGRID) [PMID 35831314]; FMR1 (IntAct) [PMID 32525608]; FN1 (IntAct/BioGRID) [PMID 19738201, 21988832]; FNBP1 (BioGRID) [PMID 35831314]; FOXO1 (BioGRID) [PMID 36964488]; FOXO3 (IntAct) [PMID 18687691]; FTH1 (BioGRID) [PMID 21988832]; FUS (BioGRID) [PMID 25192599, 29884807]; G3BP1 (IntAct/BioGRID) [PMID 26777405, 34901782]; GANAB (BioGRID) [PMID 35831314]; GAPDH (IntAct) [PMID 25702638]; GAPVD1 (BioGRID) [PMID 35831314]; GART (BioGRID) [PMID 21988832]; GATA4 (BioGRID) [PMID 35182466]; GATAD2A (BioGRID) [PMID 33961781]; GBF1 (BioGRID) [PMID 31519766].
KPNA2 interacts with GMCL1 (IntAct/BioGRID) [PMID 25416956]; GNB2 (BioGRID) [PMID 37689310]; GOLGA4 (BioGRID) [PMID 35831314]; GPN1 (BioGRID) [PMID 17643375]; GRB2 (IntAct/BioGRID) [PMID 21988832]; GSK3A (BioGRID) [PMID 27684187]; GTF2F1 (BioGRID) [PMID 17643375]; GTF2IRD1 (IntAct/BioGRID) [PMID 26275350]; H1-0 (HPRD) [PMID 10228156]; H3C1 (BioGRID) [PMID 36089195]; H3C10 (BioGRID) [PMID 36089195]; H3C11 (BioGRID) [PMID 36089195]; H3C12 (BioGRID) [PMID 36089195]; H3C2 (BioGRID) [PMID 36089195]; H3C3 (BioGRID) [PMID 36089195]; H3C4 (BioGRID) [PMID 36089195]; H3C6 (BioGRID) [PMID 36089195]; H3C7 (BioGRID) [PMID 36089195]; H3C8 (BioGRID) [PMID 36089195]; H4C1 (BioGRID) [PMID 30804502]; H4C11 (BioGRID) [PMID 30804502]; H4C12 (BioGRID) [PMID 30804502]; H4C13 (BioGRID) [PMID 30804502]; H4C14 (BioGRID) [PMID 30804502]; H4C15 (BioGRID) [PMID 30804502].
KPNA2 interacts with H4C16 (BioGRID) [PMID 30804502]; H4C2 (BioGRID) [PMID 30804502]; H4C3 (BioGRID) [PMID 30804502]; H4C4 (BioGRID) [PMID 30804502]; H4C5 (BioGRID) [PMID 30804502]; H4C6 (BioGRID) [PMID 30804502]; H4C8 (BioGRID) [PMID 30804502]; H4C9 (BioGRID) [PMID 30804502]; HAP1 (BioGRID/HPRD) [PMID 15383276]; HAPSTR1 (BioGRID) [PMID 35776542]; HDAC1 (IntAct/BioGRID) [PMID 28179136, 35271311, 35831314]; HDAC2 (BioGRID) [PMID 35271311, 35831314]; HDGF (IntAct/BioGRID) [PMID 21907836]; HECTD1 (BioGRID) [PMID 33711283, 35831314]; HEXIM1 (BioGRID) [PMID 29845934]; HMG20A (IntAct/BioGRID) [PMID 25416956]; HNRNPC (IntAct/BioGRID) [PMID 21988832, 25416956]; HNRNPH1 (BioGRID) [PMID 17643375]; HNRNPU (BioGRID) [PMID 33961781, 35271311, 35831314]; HOMER2 (BioGRID) [PMID 21988832]; HOMEZ (IntAct/BioGRID) [PMID 25416956]; HSP90AB1 (BioGRID) [PMID 22863883]; HSPA4 (BIND/HPRD) [PMID 10964507]; HSPA8 (BioGRID) [PMID 32687490]; HUWE1 (BioGRID) [PMID 25147182].
KPNA2 interacts with IDH3G (BioGRID) [PMID 26344197]; IFI16 (BioGRID) [PMID 31665637]; IFT20 (BioGRID) [PMID 21988832]; IGF2BP3 (BioGRID) [PMID 35031058]; IKBKB (BioGRID/HPRD) [PMID 14743216, 35831314]; IKBKG (HPRD) [PMID 14743216]; IKZF1 (BioGRID) [PMID 35583604]; IKZF3 (BioGRID) [PMID 35583604]; IMMT (BioGRID) [PMID 21988832]; ING1 (BioGRID) [PMID 18655775]; INO80E (IntAct/BioGRID) [PMID 25416956]; INTS9 (BioGRID) [PMID 33961781]; IPO7 (BioGRID) [PMID 35271311]; IQGAP2 (BioGRID/HPRD) [PMID 14743216, 35831314]; IRF3 (IntAct/BioGRID) [PMID 34950606]; IRF7 (IntAct/BioGRID) [PMID 30833792]; ISG15 (BioGRID) [PMID 33024031]; ITCH (BioGRID) [PMID 26508657]; ITGA4 (BioGRID) [PMID 22623428]; ITK (BIND/BioGRID/HPRD) [PMID 11581171]; JPT1 (BioGRID) [PMID 22939629]; JUN (IntAct/BioGRID) [PMID 21988832, 25609649]; KAT6A (BioGRID) [PMID 36180891]; KIF14 (BioGRID) [PMID 31586073]; KIF18B (BioGRID) [PMID 33961781].
KPNA2 interacts with KIF20A (BioGRID) [PMID 31586073]; KIF22 (BioGRID) [PMID 35271311]; KIF23 (BioGRID) [PMID 31586073]; KIFAP3 (IntAct/BioGRID) [PMID 26496610]; KIFC1 (BioGRID) [PMID 31434716, 33961781, 35271311]; KIR2DL2 (BIND/IntAct) [PMID 10097129, 24018270]; KLC4 (BioGRID) [PMID 21988832]; KPNA1 (BioGRID) [PMID 26344197]; KPNA3 (BioGRID) [PMID 26344197]; KPNA4 (IntAct/BioGRID) [PMID 22863883, 26344197, 29370303, 33060197]; KPNA6 (BioGRID) [PMID 22863883, 26344197]; KPNB1 (BIND/IntAct/DIP/BioGRID/HPRD) [PMID 8617226, 9323134, 9405152, 10353244, 10523667, 11024021 and 10 more]; KRAS (BioGRID) [PMID 27684187, 34079125]; KRT18 (BioGRID) [PMID 21988832]; KRT40 (IntAct/BioGRID) [PMID 25416956]; KRT8 (BioGRID) [PMID 21988832]; L1TD1 (IntAct) [PMID 25702638]; LAMB2 (BioGRID) [PMID 21988832]; LARP7 (IntAct/BioGRID) [PMID 18281698, 26725010, 29845934]; LEF1 (HPRD) [PMID 8631802]; LGALS9 (BioGRID) [PMID 31995728]; LILRB1 (IntAct) [PMID 24018270]; LILRB2 (IntAct) [PMID 24018270]; LIN28A (IntAct) [PMID 25702638, 34816099]; LMBR1L (BioGRID) [PMID 31073040].
KPNA2 interacts with LMNA (IntAct/BioGRID) [PMID 29568061]; LMNB1 (BioGRID) [PMID 35271311]; LPAR6 (HPRD) [PMID 14743216]; LRPPRC (BioGRID/HPRD) [PMID 14743216, 35831314]; LRRK2 (IntAct) [PMID 24687852]; LYAR (BioGRID) [PMID 33961781]; LZTS2 (IntAct/BioGRID) [PMID 25416956]; MAFB (BioGRID) [PMID 31822558]; MAGED1 (IntAct/BioGRID) [PMID 25416956, 31515488]; MAGEH1 (BIND/IntAct/BioGRID/HPRD) [PMID 15383276]; MAP1B (BioGRID) [PMID 35777956]; MAP1LC3A (IntAct) [PMID 20562859]; MAPK3 (BioGRID) [PMID 35831314]; MAPT (IntAct) [PMID 26269332]; MARCKS (BioGRID) [PMID 30942445]; MATR3 (BioGRID) [PMID 35831314]; MBD3 (IntAct/BioGRID) [PMID 25123934, 33961781]; MBD5 (BioGRID) [PMID 36180891]; MBD6 (BioGRID) [PMID 36180891]; MCC (HPRD) [PMID 14743216]; MCM2 (BioGRID) [PMID 25963833, 35831314]; MCM4 (BioGRID) [PMID 35831314]; MCM6 (BioGRID) [PMID 35831314]; MDFI (IntAct/BioGRID) [PMID 25416956]; MECOM (BioGRID) [PMID 30462309].
KPNA2 interacts with MED19 (IntAct) [PMID 15175163]; MED9 (IntAct) [PMID 15175163]; MEN1 (BioGRID) [PMID 35850772]; MEPCE (BioGRID) [PMID 17643375, 29845934]; MLH1 (IntAct/BioGRID) [PMID 17148452, 25416956, 29892012, 31515488, 32296183]; MMS19 (BioGRID) [PMID 22678362]; MORC3 (BioGRID) [PMID 21988832]; MORF4L1 (IntAct/BioGRID) [PMID 32296183]; MORF4L2 (BioGRID) [PMID 17573780]; MRGBP (BioGRID) [PMID 17573780]; MSH6 (BioGRID) [PMID 35831314]; MTA2 (IntAct/BioGRID) [PMID 28179136, 33961781, 35831314]; MTIF2 (BioGRID/HPRD) [PMID 14743216, 35831314]; MVP (BioGRID) [PMID 21988832]; MYC (IntAct/BioGRID) [PMID 17314511, 21988832, 30415952, 35013218, 36424410]; MYCN (BioGRID) [PMID 35013218]; MYH10 (BioGRID) [PMID 35831314]; MYH9 (BioGRID) [PMID 35831314]; NANOG (IntAct) [PMID 25702638]; NASP (BioGRID) [PMID 35831314]; NBR1 (BioGRID) [PMID 33545068]; NCAPD2 (BioGRID) [PMID 35831314]; NCAPG (BioGRID) [PMID 35831314]; NCAPH (BioGRID) [PMID 35831314]; NCBP1 (IntAct/DIP/BioGRID) [PMID 19668212, 26496610, 32960270, 33961781, 35271311].
KPNA2 interacts with NCBP2 (IntAct/DIP/BioGRID) [PMID 19668212, 24981860, 26496610, 32960270]; NECAB2 (IntAct/BioGRID) [PMID 25416956, 31515488]; NEDD8 (BioGRID) [PMID 21145461]; NEMP1 (BioGRID) [PMID 33961781]; NF2 (BioGRID) [PMID 26549023]; NFE2L2 (IntAct/BioGRID) [PMID 32911434]; NFKB1 (IntAct/BioGRID/HPRD) [PMID 14743216, 25609649, 35831314]; NFKB2 (BioGRID/HPRD) [PMID 14743216, 35831314]; NFKBIB (IntAct/DIP/BioGRID/HPRD) [PMID 14743216, 35831314]; NFX1 (BioGRID) [PMID 31059266]; NGEF (BioGRID) [PMID 32203420]; NMNAT1 (IntAct/BioGRID) [PMID 25416956, 31515488, 32296183]; NOLC1 (BioGRID) [PMID 35271311]; NOP58 (BioGRID) [PMID 35271311]; NOPCHAP1 (BioGRID) [PMID 33961781]; NPIPB6 (BioGRID) [PMID 33961781]; NPM1 (IntAct) [PMID 20965181]; NR2C2 (BioGRID) [PMID 30463901]; NTRK1 (BioGRID) [PMID 25921289]; NUCKS1 (BioGRID) [PMID 35831314]; NUDCD2 (BioGRID) [PMID 32665550]; NUMA1 (BioGRID) [PMID 31434716, 35271311]; NUP153 (IntAct/BioGRID/HPRD) [PMID 9275187, 26496610, 28514442, 33961781, 35271311]; NUP155 (BioGRID) [PMID 34079125]; NUP50 (IntAct/BioGRID/HPRD) [PMID 12176322, 25416956, 28514442, 32296183, 33961781, 34079125 and 1 more].
KPNA2 interacts with NUP62 (IntAct/BioGRID) [PMID 25416956]; NUPR1 (BioGRID) [PMID 32780723]; NUTM1 (IntAct/BioGRID) [PMID 25416956]; NXF1 (BioGRID) [PMID 22658674]; OBSL1 (BioGRID) [PMID 24711643]; OGT (BioGRID) [PMID 32994395]; P2RY6 (IntAct/BioGRID) [PMID 30833792]; PARP1 (IntAct) [PMID 25702638]; PAX5 (HPRD) [PMID 10748034]; PBRM1 (BioGRID) [PMID 33961781]; PCBP1 (BioGRID) [PMID 27684187]; PCNA (BioGRID) [PMID 35831314]; PDCD2 (HPRD) [PMID 14743216]; PDIK1L (BioGRID) [PMID 33961781]; PHAX (BioGRID) [PMID 33961781, 35271311]; PHB1 (BioGRID) [PMID 27025967]; PHB2 (BioGRID) [PMID 26052702]; PHF10 (BioGRID) [PMID 33961781, 35271311]; PLAG1 (BioGRID/HPRD) [PMID 11882654]; PLEKHA4 (BioGRID) [PMID 31091453]; PLRG1 (BioGRID) [PMID 21385873]; PLSCR1 (BIND) [PMID 15611084]; PMAIP1 (BioGRID) [PMID 32913203]; PMS1 (BioGRID) [PMID 17148452]; PMS2 (BioGRID) [PMID 17148452].
KPNA2 interacts with PNMA5 (IntAct/BioGRID) [PMID 25416956]; POLR1A (BioGRID) [PMID 35831314]; POLR1B (BioGRID/HPRD) [PMID 14743216, 35831314]; POLR1C (BioGRID) [PMID 35271311]; POLR1D (BioGRID/HPRD) [PMID 14743216, 35271311]; POLR1E (BioGRID/HPRD) [PMID 14743216, 33961781, 35271311, 35831314]; POLR1G (BioGRID/HPRD) [PMID 14743216, 33961781, 34079125, 35831314]; POLR2E (BioGRID) [PMID 35271311]; POLR2F (BioGRID) [PMID 35271311]; POLR2H (BioGRID/HPRD) [PMID 14743216, 35271311, 35831314]; POLR2K (BioGRID) [PMID 35271311]; POLR2L (HPRD) [PMID 14743216]; POLR3C (BioGRID) [PMID 33961781, 35271311]; POLR3F (BioGRID) [PMID 33961781, 35271311]; POLR3G (BioGRID) [PMID 33961781]; POM121 (BioGRID) [PMID 35271311]; POM121C (BioGRID) [PMID 35271311]; POU5F1 (IntAct/BioGRID) [PMID 25702638, 26687479]; PPIE (BioGRID) [PMID 27684187]; PPM1D (IntAct/BioGRID) [PMID 27880917, 28330616]; PPM1G (BioGRID) [PMID 35271311]; PPP1CA (BioGRID) [PMID 29669786]; PPP1CC (IntAct/BioGRID) [PMID 28330616, 30344098]; PPP2R2A (BioGRID) [PMID 35831314]; PPP4R2 (BioGRID) [PMID 35831314].
KPNA2 interacts with PPP4R3A (BioGRID) [PMID 35831314]; PRC1 (BioGRID) [PMID 31586073]; PRDM16 (BioGRID) [PMID 30462309]; PRDX1 (BioGRID) [PMID 29339092]; PRKCI (BioGRID) [PMID 35831314]; PRKCSH (BioGRID) [PMID 35831314]; PRKD3 (HPRD) [PMID 16380377]; PRKN (BioGRID) [PMID 35256949, 35509820, 35987950]; PRMT1 (BioGRID) [PMID 22863883, 34728620, 35831314]; PRMT5 (BioGRID) [PMID 35831314]; PRPF19 (BioGRID) [PMID 21385873]; PRPF31 (BioGRID) [PMID 21385873]; PRPF8 (BioGRID) [PMID 28515276]; PSMC6 (BioGRID) [PMID 35831314]; PSME3 (BioGRID) [PMID 35271311]; PTCH1 (BioGRID) [PMID 26885983]; PTMA (BioGRID/HPRD) [PMID 11310559]; RAB39B (IntAct/BioGRID) [PMID 28514442]; RAC1 (BioGRID) [PMID 19961560]; RAD18 (BioGRID) [PMID 31076518]; RAD21 (BioGRID) [PMID 35831314]; RAG1 (BioGRID/HPRD) [PMID 8016130, 8777717]; RAN (IntAct/BioGRID) [PMID 9428644, 10523667, 11024021, 35271311, 35831314]; RANBP2 (BioGRID) [PMID 21988832, 33961781]; RASAL2 (HPRD) [PMID 14743216].
KPNA2 interacts with RB1 (BIND) [PMID 10201409]; RBBP4 (BioGRID) [PMID 35271311, 35831314]; RBBP5 (BioGRID) [PMID 31076518]; RBBP7 (IntAct) [PMID 28179136]; RBM39 (BioGRID) [PMID 28302793]; RBM48 (HPRD) [PMID 15383276]; RBPMS (IntAct/BioGRID) [PMID 25416956]; RBX1 (BioGRID) [PMID 30349055]; RC3H1 (BioGRID) [PMID 30209976]; RC3H2 (BioGRID) [PMID 30209976]; RCOR1 (BioGRID) [PMID 35831314]; RECQL (IntAct/BioGRID/HPRD) [PMID 9168958]; RECQL4 (BioGRID) [PMID 29229926]; REL (BioGRID/HPRD) [PMID 14743216, 35831314]; RELA (IntAct/BioGRID/HPRD) [PMID 12504098, 14743216, 21988832, 35831314]; RELB (IntAct/DIP/BioGRID/HPRD) [PMID 14743216, 27609421]; REST (BioGRID) [PMID 27976729]; RGL2 (BioGRID) [PMID 21988832]; RGPD5 (IntAct/BioGRID) [PMID 28514442, 33961781]; RGPD6 (IntAct/BioGRID) [PMID 28514442, 33961781]; RGPD8 (BioGRID) [PMID 33961781]; RHOB (BioGRID) [PMID 34079125]; RILP (BioGRID) [PMID 21988832]; RIOK1 (BioGRID) [PMID 21081503]; RNF113A (BioGRID) [PMID 35819319].
KPNA2 interacts with RNF4 (BioGRID) [PMID 32521226]; RNGTT (BioGRID) [PMID 33961781]; RNMT (IntAct/BioGRID/HPRD) [PMID 11114884, 32296183, 35271311]; RPN2 (BioGRID) [PMID 36168628]; RPTOR (BioGRID) [PMID 25940091]; RUFY1 (BioGRID) [PMID 36282215]; RUVBL1 (BioGRID) [PMID 35831314]; RUVBL2 (BioGRID) [PMID 35271311]; RYBP (IntAct) [PMID 34316702]; S100A2 (IntAct) [PMID 20965181]; S100A6 (IntAct) [PMID 20965181]; SAE1 (BioGRID) [PMID 35271311]; SAMHD1 (BioGRID) [PMID 24712655]; SAP25 (BioGRID) [PMID 16449650]; SART1 (BioGRID) [PMID 35831314]; SART3 (BioGRID) [PMID 21988832, 27060135, 33961781]; SDAD1 (BioGRID) [PMID 33961781]; SENP2 (BioGRID) [PMID 29969578]; SERTAD3 (IntAct/BioGRID) [PMID 25416956, 31515488]; SETD1A (BioGRID) [PMID 33961781]; SF1 (IntAct) [PMID 26420826]; SF3B1 (BioGRID) [PMID 26344197]; SF3B2 (BioGRID) [PMID 35831314]; SGK1 (BioGRID/HPRD) [PMID 12631736]; SIRT1 (IntAct/BioGRID) [PMID 19343720].
KPNA2 interacts with SIRT6 (BioGRID) [PMID 34244565]; SKP1 (BioGRID/HPRD) [PMID 14743216, 35831314]; SLC27A2 (BioGRID) [PMID 33961781]; SLC2A2 (BioGRID/HPRD) [PMID 11988093]; SLC4A1AP (BioGRID) [PMID 35831314]; SLFN11 (BioGRID) [PMID 33536335]; SMAD6 (BioGRID) [PMID 24850914]; SMARCA2 (BioGRID) [PMID 33961781]; SMARCA4 (BioGRID) [PMID 20460684, 33961781, 35271311]; SMARCB1 (BioGRID) [PMID 33961781, 35271311]; SMARCC1 (BioGRID) [PMID 33961781, 35831314]; SMARCC2 (BioGRID) [PMID 20305087, 33961781]; SMARCD1 (BioGRID) [PMID 20305087, 33961781]; SMARCD2 (BioGRID) [PMID 33961781]; SMARCD3 (BioGRID) [PMID 24981860, 33961781]; SMARCE1 (BioGRID) [PMID 35271311]; SMC2 (BioGRID) [PMID 35831314]; SMC4 (BioGRID) [PMID 35831314]; SNCA (BioGRID) [PMID 36634849]; SNRNP70 (BioGRID) [PMID 29802200]; SNW1 (IntAct/BioGRID) [PMID 20467437]; SOS2 (BioGRID) [PMID 32203420]; SOX2 (IntAct) [PMID 25702638]; SPAG9 (BioGRID) [PMID 35831314]; SPRTN (BioGRID) [PMID 33567341].
KPNA2 interacts with SPRY1 (BioGRID) [PMID 21988832]; SQSTM1 (BioGRID) [PMID 33545068]; SREK1IP1 (BioGRID) [PMID 33961781]; SRPK1 (IntAct/BioGRID) [PMID 23602568]; SRRT (BioGRID) [PMID 35271311]; SRSF10 (BioGRID) [PMID 35831314]; SSB (BioGRID) [PMID 35271311]; STAT1 (BIND) [PMID 10964507]; STAU1 (BioGRID) [PMID 30948266]; STIP1 (BioGRID) [PMID 33239621]; STK24 (BioGRID) [PMID 35831314]; STUB1 (BioGRID) [PMID 36400309]; STXBP5L (BioGRID) [PMID 25002582]; SUMO2 (BioGRID) [PMID 32786267]; SUN2 (IntAct) [PMID 20551905]; SUZ12 (BioGRID) [PMID 27634302]; SYDE1 (BioGRID) [PMID 32203420]; SYDE2 (IntAct/BioGRID) [PMID 32203420]; TADA2A (IntAct/BioGRID) [PMID 25416956]; TAF10 (BioGRID) [PMID 15870280]; TAF3 (BioGRID) [PMID 15870280]; TAF8 (BioGRID) [PMID 15870280]; TANK (BioGRID) [PMID 21988832]; TARDBP (BioGRID) [PMID 20020773]; TBPL2 (BioGRID) [PMID 15234975].
KPNA2 interacts with TBX5 (BioGRID) [PMID 35182466]; TDP1 (IntAct/BioGRID) [PMID 24981860, 33961781]; TERF1 (BioGRID) [PMID 20811636]; TERF2 (BioGRID) [PMID 20811636]; TNPO1 (BioGRID) [PMID 35271311]; TP53 (HPRD) [PMID 10930427]; TPX2 (BioGRID) [PMID 31434716]; TRAF1 (BioGRID) [PMID 21988832]; TRIM25 (BioGRID) [PMID 29117863]; TRIM31 (BioGRID) [PMID 34650049]; TRIM54 (IntAct/BioGRID) [PMID 25416956]; TRIM67 (BioGRID) [PMID 36215168]; TSC22D4 (BioGRID) [PMID 21988832]; TSR1 (BioGRID) [PMID 35831314]; TXNIP (BIND/HPRD) [PMID 15234975]; UBA1 (BioGRID) [PMID 35271311]; UBE2I (BioGRID) [PMID 34133714]; UBE2M (BioGRID) [PMID 28581483]; UBE2O (BioGRID) [PMID 36273042]; UBL4A (BioGRID) [PMID 23246001]; UBQLN2 (BioGRID) [PMID 30442662]; UBR5 (HPRD) [PMID 12011095]; UFL1 (BioGRID) [PMID 32807901]; USHBP1 (IntAct/BioGRID) [PMID 25416956]; USP1 (BioGRID) [PMID 33961781].
KPNA2 interacts with USP11 (BioGRID) [PMID 33567341]; USP14 (BioGRID) [PMID 30425250]; USP15 (BioGRID) [PMID 28276505, 35831314]; VAPB (IntAct/BioGRID) [PMID 30021884]; VAT1 (BioGRID) [PMID 35831314]; VCAM1 (IntAct/BioGRID) [PMID 19738201, 22623428]; VIM (BioGRID) [PMID 35831314]; VIRMA (BioGRID) [PMID 29507755]; WARS1 (BioGRID) [PMID 26344197]; WDHD1 (BioGRID) [PMID 35831314]; WWP2 (BioGRID) [PMID 31048545]; XPO1 (BioGRID) [PMID 35271311]; YAP1 (BioGRID) [PMID 25796446]; ZBTB2 (BioGRID) [PMID 33301849]; ZBTB33 (BioGRID) [PMID 15564377]; ZBTB34 (IntAct) [PMID 37650557]; ZBTB7B (BioGRID) [PMID 21988832]; ZC3H12A (BioGRID) [PMID 21988832]; ZC3H18 (BioGRID) [PMID 29298432]; ZNF131 (BioGRID) [PMID 17306895]; ZNF330 (BioGRID) [PMID 34079125]; ZRANB1 (BioGRID) [PMID 35944360].
KPNA2 is in a complex with CHUK (CORUM) [PMID 14743216]; CSE1L (CORUM) [PMID 9323134]; CUL1 (CORUM) [PMID 14743216]; FBXW11 (CORUM) [PMID 14743216]; IKBKB (CORUM) [PMID 14743216]; IKBKG (CORUM) [PMID 14743216]; IQGAP2 (CORUM) [PMID 14743216]; KPNB1 (IntAct/CORUM) [PMID 7627554, 9323134, 10353244, 14681455, 26173234]; LRPPRC (CORUM) [PMID 14743216]; MAPK3 (CORUM) [PMID 25728791]; MCC (CORUM) [PMID 14743216]; MTIF2 (CORUM) [PMID 14743216]; NFKB1 (CORUM) [PMID 14743216]; NFKB2 (CORUM) [PMID 14743216]; NFKBIB (CORUM) [PMID 14743216]; PDCD2 (CORUM) [PMID 14743216]; POLR1A (CORUM) [PMID 14743216]; POLR1B (CORUM) [PMID 14743216]; POLR1D (CORUM) [PMID 14743216]; POLR1E (CORUM) [PMID 14743216]; POLR1G (CORUM) [PMID 14743216]; POLR2H (CORUM) [PMID 14743216]; POLR2L (CORUM) [PMID 14743216]; RAN (CORUM) [PMID 9323134]; RASAL2 (CORUM) [PMID 14743216].
KPNA2 is in a complex with REL (CORUM) [PMID 14743216]; RELA (CORUM) [PMID 14743216]; SKP1 (CORUM) [PMID 14743216]; VIM (CORUM) [PMID 25728791].